CITED1 (Homo sapiens): relations recorded in MSigDB transcription factor motif sets

CITED1 has its expression controlled by AR; CEBPA; CEBPB; FOXA1; FOXO4; MAX; MYC; NKX2-1; PAX4; PTF1A; RORA; RUNX1; TFAP2A; TFCP2; TP53; XBP1; ZHX2.